# Hey2 (hairy/enhancer-of-split related with YRPW motif 2)

Organism: Mus musculus
Source: DoRothEA, low-confidence levels D and E
Confidence scale: A (highest, curated) to E (lowest, predicted from motifs or co-expression)

Confidence E, negative mode of regulation (3):
Acta2, Gata6, Gata4

Confidence E, positive mode of regulation (510):
Clip1, Klk12, Ldoc1, Cftr, Tcf7l2, Lrrc4b, Ms4a5, Zfp536, Senp1, Acad8, Ctsb, Pcyt1a, Col25a1, Scube3, Synm, Gucy1a1, Cmip, Jag2, Arhgef17, Jag1, Rpl29, Atn1, Trappc11, Pdgfrb, Hdac5,
Mapk4, Pdzrn3, Usp11, Zdhhc14, Hmox1, Mgst2, Daglb, Ino80c, Acan, Kif26a, Ppp2r2b, Gmfg, Tfeb, Srl, Chlsn, Myom1, Prune2, Tmem47, Rbm47, Smarcd3, Ltbp4, Itih3, Fgd1, Ifit3b, Eogt,
2310022B05Rik, Ttll7, Pcdh10, Pde4c, Nrip2, Or51e2, Sox13, Mical1, Or6c1, Gpi1, Dnajc15, Galnt13, Syngap1, Pdzrn4, Snta1, Ccdc154, Pip5k1b, Irag1, B4galnt1, Cnnm2, Jmjd1c, Csdc2, Klhl30, Rassf3, Smtn,
Rem1, Myocd, Angpt4, Pkib, Lman2l, Gja5, Pi16, Rasl12, Slc30a3, Cox7a1, Tpm1, Frmd8, Cnn1, Mapkapk3, Tysnd1, Nop14, Reep1, Klhl23, Unc13c, Prtn3, Cnrip1, Dnpep, Tyrp1, Phlpp1, Ngly1,
Stum, Arap3, Dact3, Ppp1r12b, Rbms3, Gip, Or6c1b, Tbx2, Fhl1, Cav3, Zbtb46, Parm1, Mcam, Dpm2, Nid1, Rasgrp2, Phlpp2, Npy1r, Zik1, Ppp1ca, Cbfa2t3, Dgkg, Ccn3, Numbl, Crip2,
Inpp5b, Rbm3, Ticam1, Hrc, Acot9, Ranbp3l, Csrp1, Ccm2l, Asb2, Rpe, Phldb2, Capn1, Sncg, Pde5a, Podn, Antxr1, Ttll12, Cacna1h, Rgs6, Dkk3, Kank2, Sema3g, Grap2, Rras, Oca2,
Tinagl1, Akap1, Trap1, Sh3bgrl, Gucy1b1, Adcy4, Mfsd1, Cav1, Rnf152, Armh3, Slc17a5, Akap6, Lcorl, Ppp1r16a, Tmem131l, Synj2, Jmy, Noct, Bcam, Foxs1, Mylk, Actg2, Lims2, Rbpms2, Pira2,
Adra1a, Zfp521, Tfr2, Lrrc10b, Plin3, Mkrn1, Parp16, Prkg1, Zfp341, Ndrg4, Rbpms, Pld5, Cluh, Lbh, Ldb3, Foxc2, Tspan9, Usp46, Rhbdf2, Notch3, Cbr3, Zmym6, Lilra5, Tspan2, Lpar2,
Ryr2, Inpp5a, Adgrl3, 4931414P19Rik, Gypa, Pygm, Itpr1, Kcna5, Cyb5r3, Rab9b, Slc1a5, Kcnmb1, Tpsg1, Galnt12, Il17b, Mras, Ptcd3, Gad1, Il31, Larp6, Trappc9, Grk4, Nr2f2, Camk2g, Slmap,
Rab40b, Kank3, Mei1, Cldn3, Dync1i1, Nkain2, Sorbs2, Hvcn1, Olfm1, Adap1, Ppm1n, Clic4, Brsk2, Dstn, Ntrk3, Lilra6, Art3, Irf4, Plcl1, Casq2, 4930562C15Rik, Ppp2r3d, Unc5c, Lrrc23, Kcnma1,
Col4a6, Frzb, Dtna, Stac2, Adcy5, Mfap3l, Mob2, Tpm2, Pde1c, Garnl3, Mars1, Galnt15, Cdh5, Slfn14, Dop1b, Rergl, Pccb, Myo3a, Efhd1, Sgk2, Rnf180, Prdm15, Bmx, Pomt1, L3mbtl1,
Zmynd11, Dnmbp, Fasn, Abcg5, Sgip1, Ntrk2, Cap2, Fbxl22, Glrx, Chn1, Ccdc57, Slc2a7, Trpm2, Asxl3, Sh3bp2, Myh11, Speg, Fhod3, Flna, Hlx, Ciart, Ift81, Macroh2a1, Htr1b, Pik3r4,
Ctnna3, Sorbs3, Lsg1, Nkd1, Ppfibp2, Slc38a5, Kbtbd12, Rcan2, Scn4b, Usp36, Fbln7, 5031439G07Rik, Meox2, Mapk3, Tle5, Clec14a, Angpt2, Trabd2b, Tie1, Prr7, Icam5, Rpgrip1, Exog, Cdc23, Pole4,
Hey1, Prex2, Pln, Stmn1, Znrf2, Sgca, Art4, Katna1, Casp8, Ptk2, Armh4, Slc12a4, Tacr2, Susd5, Gabra4, Prune1, Frem1, Kcnq4, Dlx4, Cavin2, Esam, Cacna1b, Rab8a, Ppp1r3c, Abi2,
Pla2g10, Cd34, Zp3, Kif13a, Abr, Rasip1, Lrg1, Carhsp1, Ifit3, Chtop, Nherf2, Coro2a, 1500009L16Rik, Cpeb1, Stmn4, Sugp2, Ptprd, Crybb3, Suox, Ptchd1, Nsmf, Fry, Gprc5c, Dbn1, Pdlim5,
Cand2, C2cd2, Il16, Jph2, Adam33, Ptpn3, Plac9, Hmgcl, Or1f19, Prss50, Susd2, Rnf216, Amigo2, Bicra, Cdh6, Strc, Pear1, Nxph3, Lingo1, Mef2d, Myl9, Plcb4, Nrn1, Ppfia2, Exosc1,
Gtf3a, Zhx2, Csrp2, Nbl1, Pirb, Itga8, Slc16a3, Add1, Muc6, Phf19, Uts2, Itga7, Wipf3, Zdhhc16, Lmod1, Npas4, Myct1, Sbspon, Fam120c, Eif3c, Rrad, Ppp1r1b, Gldn, Ebf3, Foxl1,
Ppp1r14a, Heyl, Ehmt1, Xk, Fhl5, Top3a, Arhgef10l, Angpt1, Ccdc3, Msrb3, Tox, Nrgn, Mfn1, Cacul1, Cenpm, Aldh1l1, Adnp2, Tcp11, Wnk3, Sla, Slc26a10, Cabin1, Nr3c2, Parvb, Nptxr,
Arhgef25, Mef2c, Ntf3, Sirt2, Arvcf, Ednra, Atp2a2, Tbxa2r, Gpr20, Ajm1, En2, Crybb1, Mn1, Rbm24, Ppp1r12a, Fxyd1, Carns1, Myoz1, Micu3, Prdm6, Prickle2, Plet1, Pgm5, Grip2, Wdr19,
Cntn4, Rab3il1, Emx2, Cabp1, Dbndd2, Rgs5, Lgr6, Id4, Zfyve21, Prdm16, P3h2, Hspb7, Ebf1, Kcnab1, Isyna1, Tmem35a, Ntn1, Rgs9, Cpe, Fbxw5, Oprl1, Vars2, Cped1, Rgs7bp, Selenoo,
Lsmem2, Magi2, Wtip, Tbx18, Phgdh, Pde3a, Sds, Pde1a, Acot10, Fat3
